Gene set: GOBP_BONE_TRABECULA_MORPHOGENESIS
Species: Mus musculus
Database: MSigDB 2026.2.Mm, GO biological process
Description: bone trabecula morphogenesis
Exact source: GO:0061430

Members (17):
- Chad (chondroadherin)
- Col1a1 (collagen, type I, alpha 1)
- Cyp27b1 (cytochrome P450, family 27, subfamily b, polypeptide 1)
- Enpp1 (ectonucleotide pyrophosphatase/phosphodiesterase 1)
- Fbn2 (fibrillin 2)
- Fgfr3 (fibroblast growth factor receptor 3)
- Grem1 (gremlin 1, DAN family BMP antagonist)
- Mmp2 (matrix metallopeptidase 2)
- Msx2 (msh homeobox 2)
- Rhoa (ras homolog family member A)
- Sbno2 (strawberry notch 2)
- Sema4d (sema domain, immunoglobulin domain (Ig), transmembrane domain (TM) and short cytoplasmic domain, (semaphorin) 4D)
- Sfrp1 (secreted frizzled-related protein 1)
- Thbs3 (thrombospondin 3)
- Vdr (vitamin D (1,25-dihydroxyvitamin D3) receptor)
- Vegfa (vascular endothelial growth factor A)
- Wnt10b (WNT family member 10B)
